GO term: ethanol catabolic process
Species: Danio rerio
Database: Gene Ontology annotations
Description: The chemical reactions and pathways resulting in the breakdown of ethanol, CH3-CH2-OH, a colorless, water-miscible, flammable liquid produced by alcoholic fermentation.
Identifier: GO:0006068
Synonyms: ethanol breakdown; ethanol catabolism; ethanol degradation
Parent terms: is a ethanol metabolic process; is a primary alcohol catabolic process
Aspect: biological process
Evidence codes: IEA electronic annotation

Genes annotated directly (1):
- acss2l (acyl-CoA synthetase short chain family member 2 like): involved in, IEA
